Phenotype: Aspiration
Species: Homo sapiens
Database: Human Phenotype Ontology gene annotations
Description: Inspiration of a foreign object into the airway.
Identifier: HP:0002835
Parent terms: is a Abnormal respiratory system physiology

Genes with this phenotype in their diseases (49):
- ADGRG1 (adhesion G protein-coupled receptor G1): Bilateral perisylvian polymicrogyria (ORPHA:98889, occasional)
- ADNP (activity dependent neuroprotector homeobox): Helsmoortel-Van der Aa syndrome (ORPHA:404448, occasional)
- ARV1 (ARV1 fatty acid homeostasis modulator): developmental and epileptic encephalopathy, 38 (OMIM:617020, 1/1)
- ATP1A2 (ATPase Na+/K+ transporting subunit alpha 2): Alternating hemiplegia of childhood (ORPHA:2131, occasional)
- ATP1A3 (ATPase Na+/K+ transporting subunit alpha 3): Alternating hemiplegia of childhood (ORPHA:2131, occasional)
- ATXN8 (ataxin 8): Spinocerebellar ataxia type 8 (ORPHA:98760, occasional)
- ATXN8OS (ATXN8 opposite strand lncRNA): Spinocerebellar ataxia type 8 (ORPHA:98760, occasional)
- BORCS8 (BLOC-1 related complex subunit 8): neurodegeneration, infantile-onset, with optic atrophy and brain abnormalities (OMIM:620987, 1/1)
- CACNA1A (calcium voltage-gated channel subunit alpha1 A): Alternating hemiplegia of childhood (ORPHA:2131, occasional)
- CCT3 (chaperonin containing TCP1 subunit 3): neurodevelopmental disorder with speech or visual impairment and brain hypomyelination (OMIM:621034, 1/1)
- CREBBP (CREB binding lysine acetyltransferase): Rubinstein-Taybi syndrome due to CREBBP mutations (ORPHA:353277, occasional)
- DCX (doublecortin): Lissencephaly type 1 due to doublecortin gene mutation (ORPHA:2148, occasional)
- DHX16 (DEAH-box helicase 16): neuromuscular disease and ocular or auditory anomalies with or without seizures (OMIM:618733, 1/4)
- DOLK (dolichol kinase): DK1-congenital disorder of glycosylation (OMIM:610768, 1/4)
- DST (dystonin): hereditary sensory and autonomic neuropathy type 6 (OMIM:614653, 1/3)
- EP300 (EP300 lysine acetyltransferase): Rubinstein-Taybi syndrome due to EP300 haploinsufficiency (ORPHA:353284, occasional)
- FBXO28 (F-box protein 28): developmental and epileptic encephalopathy 100 (OMIM:619777, 1/1)
- FOXG1 (forkhead box G1): FOXG1 disorder (OMIM:613454, 6/10)
- GLRA1 (glycine receptor alpha 1): hyperekplexia 1 (OMIM:149400)
- GM2A (ganglioside GM2 activator): Tay-Sachs disease AB variant (OMIM:272750)
- GNB2 (G protein subunit beta 2): neurodevelopmental disorder with hypotonia and dysmorphic facies (OMIM:619503, 2/12)
- GPHN (gephyrin): hyperekplexia 1 (OMIM:149400)
- GRB10 (growth factor receptor bound protein 10): Silver-Russell syndrome due to maternal uniparental disomy of chromosome 7 (ORPHA:96182, occasional)
- GRM7 (glutamate metabotropic receptor 7): neurodevelopmental disorder with seizures, hypotonia, and brain imaging abnormalities (OMIM:618922)
- HEXA (hexosaminidase subunit alpha): Tay-Sachs disease (OMIM:272800)
- ITPR3 (inositol 1,4,5-trisphosphate receptor type 3): immunodeficiency 133 (OMIM:621254, 1/1)
- KDM6B (lysine demethylase 6B): neurodevelopmental disorder with coarse facies and mild distal skeletal abnormalities (OMIM:618505, 1/1)
- LAMA2 (laminin subunit alpha 2): Laminin subunit alpha 2-related congenital muscular dystrophy (ORPHA:258, frequent)
- LRP12 (LDL receptor related protein 12): oculopharyngodistal myopathy 1 (OMIM:164310)
- MATR3 (matrin 3): amyotrophic lateral sclerosis type 21 (OMIM:606070); Vocal cord and pharyngeal distal myopathy (ORPHA:600, frequent)
- MID1 (midline 1): X-linked Opitz G/BBB syndrome (OMIM:300000)
- MT-TL2 (mitochondrially encoded tRNA leucine 2 (CUN)): Alternating hemiplegia of childhood (ORPHA:2131, occasional)
- NAA10 (N-alpha-acetyltransferase 10, NatA catalytic subunit): Ogden syndrome (OMIM:300855, 1/8)
- NDC1 (NDC1 transmembrane nucleoporin): neurodevelopmental disorder with achalasia, polyneuropathy, and alacrima (OMIM:621328, 1/1)
- PI4KA (phosphatidylinositol 4-kinase alpha): Bilateral perisylvian polymicrogyria (ORPHA:98889, occasional)
- PIGA (phosphatidylinositol glycan anchor biosynthesis class A): multiple congenital anomalies-hypotonia-seizures syndrome 2 (OMIM:300868, 1/1)
- POLR1A (RNA polymerase I subunit A): acrofacial dysostosis Cincinnati type (OMIM:616462, 1/1)
- RFC4 (replication factor C subunit 4): Morimoto-Ryu-Malicdan neuromuscular syndrome (OMIM:621010, 2/2)
- RHOBTB2 (Rho related BTB domain containing 2): Alternating hemiplegia of childhood (ORPHA:2131, occasional)
- SCN2A (sodium voltage-gated channel alpha subunit 2): Alternating hemiplegia of childhood (ORPHA:2131, occasional)
- SEC31A (SEC31 homolog A, COPII component): neurodevelopmental disorder with spastic quadriplegia, optic atrophy, seizures, and structural brain anomalies (OMIM:618651, 2/2)
- SLC1A3 (solute carrier family 1 member 3): Alternating hemiplegia of childhood (ORPHA:2131, occasional)
- SLC2A1 (solute carrier family 2 member 1): Alternating hemiplegia of childhood (ORPHA:2131, occasional)
- SPOUT1 (SPOUT domain containing methyltransferase 1): neurodevelopmental disorder with poor growth, seizures, and brain abnormalities (OMIM:621154, 1/1)
- SRPX2 (sushi repeat containing protein X-linked 2): Bilateral perisylvian polymicrogyria (ORPHA:98889, occasional)
- TG (thyroglobulin): thyroid dyshormonogenesis 3 (OMIM:274700, 1/1)
- UGGT1 (UDP-glucose glycoprotein glucosyltransferase 1): Congenital disorder of glycosylation, type IICC (OMIM:621381, 2/2)
- WAS (WASP actin nucleation promoting factor): Wiskott-Aldrich syndrome (OMIM:301000, 1/1)
- WSB2 (WD repeat and SOCS box containing 2): Luo-Agrawal neurodevelopmental syndrome (OMIM:621552, 1/1)

Genes in whose patients this phenotype was looked for and not seen (1):
- AK2 (adenylate kinase 2): reticular dysgenesis (OMIM:267500, 0/1)
